SCYL3 (SCY1 like pseudokinase 3)
Homo sapiens, KEA3, PIPs library

Content: binding partners predicted by PIPs

Interacting proteins (6):
EIF3B, EIF3C, EIF5, FOS, SRSF2, U2AF2
